# DESIPRAMINE

Organism: Homo sapiens
Source: DGIdb

Targets (37):
- ABCB1 (ATP binding cassette subfamily B member 1): PharmGKB
- ADGRL3 (adhesion G protein-coupled receptor L3): PharmGKB
- ADRB1 (adrenoceptor beta 1): TEND, TdgClinicalTrial
- ADRB2 (adrenoceptor beta 2): TEND, TdgClinicalTrial
- AKT1 (AKT serine/threonine kinase 1): PharmGKB
- ARSA (arylsulfatase A): DTC
- BDNF (brain derived neurotrophic factor): PharmGKB
- CACNG2 (calcium voltage-gated channel auxiliary subunit gamma 2): PharmGKB
- CES1 (carboxylesterase 1): PharmGKB
- CHRM1 (cholinergic receptor muscarinic 1): TEND, TdgClinicalTrial
- CHRM2 (cholinergic receptor muscarinic 2): TEND, TdgClinicalTrial
- COMT (catechol-O-methyltransferase): PharmGKB
- CRHR1 (corticotropin releasing hormone receptor 1): PharmGKB
- CYP1A2 (cytochrome P450 family 1 subfamily A member 2): PharmGKB
- CYP2B6 (cytochrome P450 family 2 subfamily B member 6): PharmGKB
- CYP2C9 (cytochrome P450 family 2 subfamily C member 9): PharmGKB
- CYP2D6 (cytochrome P450 family 2 subfamily D member 6 (gene/pseudogene)): DTC, FDA, PharmGKB
- CYP3A4 (cytochrome P450 family 3 subfamily A member 4): DTC, PharmGKB
- DDIT4 (DNA damage inducible transcript 4): PharmGKB
- DRD3 (dopamine receptor D3): PharmGKB
- EPHX1 (epoxide hydrolase 1): PharmGKB
- FCHSD1 (FCH and double SH3 domains 1): PharmGKB
- GRIK2 (glutamate ionotropic receptor kainate type subunit 2): PharmGKB
- GRIK4 (glutamate ionotropic receptor kainate type subunit 4): PharmGKB
- HLA-A (major histocompatibility complex, class I, A): PharmGKB
- HRH1 (histamine receptor H1): TEND, TdgClinicalTrial
- HTR1A (5-hydroxytryptamine receptor 1A): PharmGKB
- HTR2A (5-hydroxytryptamine receptor 2A): PharmGKB
- MC1R (melanocortin 1 receptor): PharmGKB
- NEFM (neurofilament medium chain): PharmGKB
- OPRM1 (opioid receptor mu 1): PharmGKB
- RGS4 (regulator of G protein signaling 4): PharmGKB
- RPTOR (regulatory associated protein of MTOR complex 1): PharmGKB
- SLC29A4 (solute carrier family 29 member 4): inhibitor; GuideToPharmacology
- SLC6A2 (solute carrier family 6 member 2): inhibitor; DTC, GuideToPharmacology, PharmGKB, TEND, TTD, TdgClinicalTrial
- SLC6A4 (solute carrier family 6 member 4): inhibitor; GuideToPharmacology, PharmGKB, TEND, TdgClinicalTrial
- THPO (thrombopoietin): DTC
